# heparin cofactor II deficiency

Organism: Drosophila melanogaster
Source: Alliance of Genome Resources disease annotations
Evidence codes: IEA electronic annotation

A thrombophilia characterized by increased risk of thromboembolism that has material basis in heterozygous mutation in the HCF2 gene on chromosome 22q11.21.

Associated genes (2):
- CG43366 (uncharacterized protein): implicated via orthology, IEA based on SERPIND1 (Hsa)
- Spn85F (Serpin 85F): implicated via orthology, IEA based on SERPIND1 (Hsa)

Identifier: DOID:0111901
Synonyms: HCF 2 deficiency; HCF2 deficiency; HCF II deficiency; SERPIND1-RELATED CONDITION; susceptibility to thrombophilia due to heparin cofactor II deficiency; THPH10
Parent terms: is a autosomal dominant disease; is a thrombosis; is a thrombophilia
